Organism: Mus musculus
Source: Mouse Genome Informatics, Mammalian Phenotype annotations of single-gene genotypes

Genes whose perturbation gives this phenotype (10):
- Cd44 (CD44 antigen): Cd44<tm1Mak>/Cd44<tm1Mak> PMID:11342603
- Il10 (interleukin 10): Il10<tm1Cgn>/Il10<tm1Cgn> PMID:19941312
- Il10ra (interleukin 10 receptor, alpha): Il10ra<tm1.2Jack>/Il10ra<tm1.2Jack> PMID:19941312
- Itgal (integrin alpha L): Itgal<tm1Mak>/Itgal<tm1Mak> PMID:12847222
- Mta2 (metastasis-associated gene family, member 2): Mta2<tm1.1Yzha>/Mta2<tm1.1Yzha> PMID:18353770
- Nod2 (nucleotide-binding oligomerization domain containing 2): Nod2<tm1Flv>/Nod2<tm1Flv> PMID:19139201
- Pip4k2c (phosphatidylinositol-5-phosphate 4-kinase, type II, gamma): Pip4k2c<tm1b(KOMP)Wtsi>/Pip4k2c<tm1b(KOMP)Wtsi> PMID:27313209
- Prap1 (proline-rich acidic protein 1): Prap1<tm1Lex>/Prap1<tm1Lex> PMID:32629119
- Rnf128 (ring finger protein 128): Rnf128<tm1.1Flv>/Rnf128<tm1.1Flv> PMID:19805371; Rnf128<tm1.1Flv>/Y PMID:19805371
- Tnk2 (tyrosine kinase, non-receptor, 2): Tnk2<tm1.2Npma>/Tnk2<tm1.2Npma> PMID:36376335

Phenotype: increased circulating interleukin-2 level
increase in the amount in the blood of a soluble substance elaborated by antigen- or mitogen-stimulated T-cells which induces DNA synthesis in naive lymphocytes
Identifier: MP:0008599
Synonyms: increased circulating IL-2 level; increased circulating IL2 level; increased circulating interleukin II level; increased circulating interleukine 2 level; increased circulating lymphocyte mitogenic factor level; increased circulating Ro-23-6019 level
Parent terms: is a abnormal circulating interleukin-2 level; is a increased circulating interleukin level; is a increased interleukin-2 level
